Endothelial cell, Adrenal gland
Homo sapiens, CellMarker 2.0

Cell Ontology: CL:0000115
Papers: Single-nuclei transcriptomes from human adrenal gland reveal distinct cellular identities of low and high-risk neuroblastoma tumors. Nature communications 2021 (PMID 34493726)
Tissue: Adrenal gland
Condition: normal

Marker genes (4):
- SOX18 (SRY-box transcription factor 18): experiment (PMID 34493726)
- TEK (TEK receptor tyrosine kinase): experiment (PMID 34493726)
- PECAM1 (platelet and endothelial cell adhesion molecule 1): experiment (PMID 34493726)
- TIE1 (tyrosine kinase with immunoglobulin like and EGF like domains 1): experiment (PMID 34493726)
